GO0050901 leukocyte tethering or rolling
Mus musculus, miEAA, miRWalk GO mature

microRNAs (5):
- mmu-miR-125b-5p
- mmu-miR-148a-3p
- mmu-miR-298-5p
- mmu-miR-351-5p
- mmu-mir-483
